Compound: THROMBIN
Organism: Homo sapiens
Source: DGIdb

Targets (24):
- A2M (alpha-2-macroglobulin): NCI
- CAST (calpastatin): NCI
- CCN2 (cellular communication network factor 2): NCI
- CD38 (CD38 molecule): NCI
- COL18A1 (collagen type XVIII alpha 1 chain): NCI
- DES (desmin): NCI
- F10 (coagulation factor X): TdgClinicalTrial
- F11 (coagulation factor XI): NCI
- F2R (coagulation factor II thrombin receptor): NCI
- F5 (coagulation factor V): TdgClinicalTrial
- F8 (coagulation factor VIII): TdgClinicalTrial
- FAS (Fas cell surface death receptor): NCI
- FOS (Fos proto-oncogene, AP-1 transcription factor subunit): NCI
- HPSE (heparanase): NCI
- IFNG (interferon gamma): NCI
- IGF1R (insulin like growth factor 1 receptor): NCI
- ITGA2B (integrin subunit alpha 2b): NCI
- ITGAL (integrin subunit alpha L): NCI
- LIF (LIF interleukin 6 family cytokine): NCI
- MYC (MYC proto-oncogene, bHLH transcription factor): NCI
- ROCK2 (Rho associated coiled-coil containing protein kinase 2): NCI
- SERPINA5 (serpin family A member 5): NCI
- TGM2 (transglutaminase 2): NCI
- TPSAB1 (tryptase alpha/beta 1): NCI
